Phenotype: chemical compound accumulation: increased (6-O-phosphono-D-glucono-1,5-lactone)
Species: Saccharomyces cerevisiae S288C
Database: Saccharomyces Genome Database phenotype annotations
Parent terms: is a chemical compound accumulation: increased

Genes whose perturbation gives this phenotype (1):
- ERG6 (sterol 24-C-methyltransferase): null, classical genetics, catechol (1.6mg/ml), 2.08-fold increase in the levels of glucono-1,5-lactone-6-phosphate in the null mutant treated with  PMID:38450166
